Organism: Mus musculus
Source: Enrichr library Allen Brain Atlas 10x scRNA 2021
Set type: marker genes of a cell type
Resource: https://portal.brain-map.org/

Up-regulated or higher (19):
Adcyap1r1, Aff2, Btbd3, Daam1, Dlx6, Fam3c, Fnip2, Frmd4b, Gm16083, Gm28175, Gm47033, Hdac4, Igsf3, Kif26b, Mthfs, Podxl2, Pou3f3, Ptprr, Unc13c

Down-regulated or lower (27):
A830018L16Rik, Adam23, Arpp21, B3galt1, Cdk17, Elavl4, Elmod1, Fam135b, Gabra1, Gabrb2, Gabrg2, Kcnh7, Lrp1b, Lrrc4c, Lrrtm4, Nlgn1, Nol4, Ntrk3, Pcdh9, Ppm1l, Ppp1r9a, Ptprd, Ptprg, Rprml, St6galnac5,
Unc5c, Unc79

Gene set: Mouse 64 Sst
